Organism: Homo sapiens
Source: Enrichr library TISSUES Experimental 2025
Set type: genes or proteins expressed in a tissue or cell type
Resource: https://tissues.jensenlab.org/Search

Genes (1225):
A2M, AAK1, AARS1, ABCA10, ABCA4, ABCA8, ABCA9, ABCB7, ABCF2, ABHD10, ABHD14A-ACY1, ABHD16A, ABHD17A, ABLIM1, ACAD9, ACADSB, ACADVL, ACO2, ACOD1, ACOT9, ACOX1, ACSF3, ACSL4, ACSL6, ACTN1,
ACTN2, ACTN4, ACTR10, ACTR1B, ADAR, ADD1, ADD2, ADH5, ADIPOR1, ADM, ADORA2A, ADRB2, ADSS1, AFDN, AFG3L2, AGK, AGO1, AGO3, AGO4, AHCYL1, AHNAK, AIFM1, AIPL1, AK3, AKAP9,
AKR1B1, ALDH16A1, ALDH1L1, ALDH1L2, ALDH5A1, ALDH6A1, ALDH9A1, ALDOB, ALDOC, AMER2, ANAPC11, ANK1, ANKFY1, ANKMY2, ANXA1, ANXA2, ANXA5, ANXA6, AP1G1, AP1M1, AP1M2, AP2A1, AP2A2, AP2M1, AP3B2,
APEX1, APLNR, APMAP, APOA1, APOA4, APOE, APOOL, APPL1, APPL2, AQR, ARCN1, ARHGAP1, ARHGAP45, ARHGDIA, ARHGEF37, ARIH1, ARL3, ARL5A, ARL6IP1, ARMC8, ARPC2, ARR3, ARRB1, ARV1, ARVCF,
ASS1, ATAD3B, ATF4, ATG7, ATL3, ATP11A, ATP1A2, ATP1A3, ATP1A4, ATP1B1, ATP1B2, ATP2A2, ATP2A3, ATP2B1, ATP2B3, ATP2C1, ATP5F1A, ATP5F1B, ATP5PB, ATP5PD, ATP6V0A2, ATP6V0A4, ATP6V0D1, ATP6V0E1, ATP6V0E2,
ATP6V1B2, ATP6V1C1, ATRAID, ATXN10, BACE1, BASP1, BBS1, BBS2, BBS7, BBS9, BCAM, BCAP29, BCL2L13, BDH1, BEST1, BEX2, BEX3, BEX4, BHLHE40, BLCAP, BRCA1, BRDT, BSN, BTG2, BZW1,
BZW2, C1QTNF5, C2CD5, C3, C4A, C4B, CA2, CACNA2D1, CADM1, CALB1, CALCOCO1, CALR, CAMK1, CAND1, CANX, CAP1, CAPN12, CAPN2, CAPN5, CAPN7, CARNS1, CASKIN1, CBX6, CCAR2, CCDC182,
CCDC22, CCDC6, CCDC88A, CCDC93, CCN2, CCND2, CCND3, CCT3, CCT4, CCT6B, CD164, CDC37, CDC42BPB, CDC5L, CDC73, CDCA5, CDO1, CEBPD, CEP250, CFAP52, CFL2, CGNL1, CHAMP1, CHD4, CHDH,
CHL1, CHMP2A, CHRNA3, CKAP4, CKB, CLDN15, CLIC3, CLIC6, CLPB, CLTC, CLU, CMPK1, CNDP1, CNDP2, CNTN1, COBLL1, COG4, COG7, COL14A1, COL8A2, COMT, COPB1, COPG2, COPRS, CORO1A,
CORO1C, CORO7-PAM16, COX14, COX4I1, CPE, CPNE6, CPSF1, CPT1C, CRABP1, CRAT, CREB3L3, CRISPLD2, CRNKL1, CROCC, CRTC3, CRYAB, CRYBB1, CS, CTBP1, CTBP2, CTDSP2, CTNNB1, CTPS2, CTSD, CTSK,
CUL2, CUL4B, CWF19L1, CXCL14, CYB5R3, CYFIP1, CYTIP, DARS2, DAZAP2, DBNDD2, DBNL, DBT, DCAF1, DCC, DCT, DCTN2, DCTN4, DDAH1, DDB1, DDI1, DDIT4, DDOST, DDX17, DDX19A, DDX23,
DDX5, DDX6, DGKQ, DHX8, DIP2A, DIP2B, DIS3, DLAT, DMD, DMXL2, DNAAF3, DNAJA4, DNAJB11, DNAJB4, DNAJC11, DNAJC13, DNAJC3, DNAJC7, DNAJC9, DNM1L, DNM2, DPEP1, DPP10, DPP6, DPYS,
DPYSL2, DPYSL3, DPYSL4, DPYSL5, DRC7, DRP2, DTD1, DTNB, DTX4, DUSP6, DYNC1I2, DYNC1LI2, DYNC2H1, DYNC2I2, ECHS1, ECI2, EDNRB, EEA1, EEF1A1, EEF1B2, EEF2, EGFL6, EGR1, EHD1, EHD2,
EHD3, EIF2A, EIF2B3, EIF2S3, EIF2S3B, EIF3C, EIF3CL, EIF3E, EIF3I, EIF3L, EIF4A1, EIF4A2, EIF4A3, EIF4G1, EIF4G2, EIF4G3, ELOVL5, EMC1, EML1, EML3, EML5, EMP1, ENO1, ENO2, ENO3,
EPAS1, EPB41, EPB41L2, EPHX1, EPHX2, EPS15L1, ERC1, ERO1A, ERP29, ESD, ESRRA, ESYT2, ETFDH, ETNPPL, EXOC2, EXOC5, EXOC8, EXTL3, F7, FAM107A, FAM114A2, FAM120A, FAM135B, FAM169A, FARSB,
FBF1, FBXL5, FDXR, FECH, FEN1, FGA, FGB, FGF3, FGG, FKBP1C, FKBP5, FLACC1, FLNC, FMOD, FNIP1, FOCAD, FOS, FOXF2, FRMPD2, FRY, FSCN2, FSTL1, FTH1, GAA, GADD45A,
GADD45B, GALK1, GALNT14, GALNT17, GANAB, GAREM2, GART, GC, GCDH, GDI1, GFAP, GFM1, GFPT1, GHDC, GIT1, GLO1, GLUL, GLYR1, GMPR2, GNA13, GNAT1, GNB2, GNB3, GOLGA1, GOLGB1,
GOLT1A, GOT2, GPD2, GPHN, GRHPR, GRINA, GRK1, GRK7, GRPEL1, GSN, GSR, GSTM1, GSTM2, GSTM3, GSTM5, GSTO1, GSTP1, GTF2I, GTF3C4, GTF3C5, GTPBP1, H1-10, H2AC11, H2AC12, H2AC14,
H2BC1, H2BC13, H2BC14, H2BC17, H2BC9, H3-5, HACD3, HACE1, HADHB, HARS1, HCN2, HCN3, HDAC1, HDGF, HDGFL2, HEATR5B, HIF1A, HIP1, HKDC1, HMGB1, HMGB2, HMGB3, HMMR, HNRNPA0, HNRNPA1,
HNRNPA1L2, HNRNPA2B1, HNRNPK, HNRNPLL, HNRNPM, HNRNPR, HOOK1, HSD17B10, HSD17B12, HSP90AA1, HSP90AB1, HSPA1A, HSPA1B, HSPA2, HSPA4, HSPA4L, HSPA5, HSPA8, HSPB1, HSPD1, HYOU1, IARS1, ID1, ID2, ID4,
IDE, IDH3G, IER2, IFNB1, IGF1R, IGF2, IGFBP4, IGFBP6, IL18BP, ILF2, ILK, IMPDH2, IMPG2, INO80B, IPO8, IQGAP2, IRF7, ITGA2, ITGAV, ITIH3, ITM2A, ITPKB, ITPR2, ITPR3, IVD,
JTB, KARS1, KCNB1, KDM1A, KIAA1217, KIF17, KIF18B, KIF1A, KIF23, KIF3A, KIF5A, KIF5B, KLC3, KLC4, KLF2, KLHDC2, KLHL17, KRT1, KRT12, KRT13, KRT15, KRT16, KRT17, KRT18, KRT2,
KRT24, KRT25, KRT26, KRT27, KRT28, KRT3, KRT31, KRT32, KRT35, KRT36, KRT37, KRT38, KRT4, KRT5, KRT6A, KRT6B, KRT6C, KRT7, KRT71, KRT72, KRT74, KRT75, KRT76, KRT77, KRT78,
KRT79, KRT84, KRT9, LAMB1, LAMC3, LAMTOR5, LANCL1, LANCL2, LAP3, LAPTM4A, LAPTM4B, LAPTM5, LARS2, LDHA, LDHAL6B, LDHC, LDLR, LETM1, LGALS3BP, LHFPL6, LLGL1, LLGL2, LMAN1, LMCD1, LMNB1,
LMO2, LMO7, LNPEP, LOC102724023, LOC102724652, LOC112694756, LONP1, LPCAT2, LRBA, LRP10, LRP11, LRRC47, LTBP3, LZTFL1, LZTS2, MACF1, MAN2C1, MANBA, MAP1B, MAP4, MAP6, MAPRE1, MAST4, MASTL, MCAM,
MCCD1, MCL1, MDC1, MDH2, MED10, METTL26, MFAP3, MFN1, MGP, MICALL1, MINDY4, MITF, MKNK2, MKRN2, MLANA, MMADHC, MMP1, MMP16, MMUT, MOAP1, MOBP, MOGAT1, MOGS, MPP2, MPP7,
MPRIP, MRGPRX1, MRTFA, MSGN1, MSH2, MSH6, MSL1, MSN, MT3, MTA2, MTA3, MTAP, MTCH1, MTHFD1L, MTMR10, MTPAP, MX2, MXI1, MXRA8, MYEF2, MYF5, MYF6, MYH11, MYH6, MYO1A,
MYO5A, MYO5B, MYO5C, MYO6, MYO7A, MYOC, MYOD1, MYOG, MYRF, N4BP2, N4BP2L1, NAA15, NAA25, NAB1, NAP1L1, NAPB, NAPG, NARS1, NAXE, NBAS, NCAM2, NCBP1, NCF1, NCOA4, NDUFA12,
NDUFB4, NDUFB9, NDUFS2, NDUFV1, NDUFV2, NFE2L1, NFKB1, NFKBID, NGRN, NHERF4, NID2, NIPBL, NIT2, NME2, NME4, NME8, NNT, NOB1, NOMO1, NOMO2, NOMO3, NONO, NOP58, NOSTRIN, NOTCH2NLB,
NPM1, NPPC, NRIP1, NRM, NSUN2, NUCB1, NUCKS1, NUDC, NUMA1, NUP107, NUP133, NUP155, NUP160, NUP188, NUP205, NUP210, NUP214, NUPR1, OAT, OAZ1, OAZ2, OCRL, ODR4, OGDHL, OLA1,
OLFML3, OTUB1, OVOL3, OXCT2, OXR1, P4HB, PABPN1L, PACSIN3, PADI2, PAFAH1B3, PALS1, PANK4, PAQR6, PARK7, PARP1, PBRM1, PCCA, PCDHGA5, PCIF1, PCLO, PCMT1, PCYOX1, PCYT2, PDCD6IP, PDCD7,
PDCL, PDE5A, PDE6A, PDE6C, PDE6H, PDHB, PDIA2, PDS5B, PDZD8, PEA15, PEBP1, PFAS, PFKFB1, PFKFB2, PFKFB3, PFKL, PFKM, PFKP, PGAM2, PGAP1, PGK1, PGK2, PGM2L1, PGM3, PGM5,
PGRMC1, PHB2, PHIP, PI4KA, PIGP, PIK3C3, PIK3CG, PITPNA, PITPNM2, PITPNM3, PITX2, PJVK, PKIG, PKM, PLAA, PLCB1, PLCD1, PLCD3, PLEKHA5, PLEKHA7, PLG, PLS1, PLS3, PM20D1, PMEL,
PNPLA6, PNPLA8, PNRC1, POMP, POSTN, PP2D1, PPA1, PPIA, PPIAL4A, PPIAL4G, PPIB, PPIC, PPID, PPP1CA, PPP1R21, PPP2R1A, PPWD1, PRAM1, PRDM10, PRDX1, PRDX2, PRDX4, PRICKLE4, PRKAA1, PRKAR1A,
PRKAR2B, PRP4K, PRPF8, PRR13, PSMA6, PSMA8, PSMB1, PSMB2, PSMD12, PSMD2, PSMD4, PSMD8, PSME2, PSPC1, PTGES2, PTK6, PTPN23, PTPRG, PTPRS, PXMP2, PYGB, PYGL, PYGM, PZP, QARS1,
QDPR, R3HDM2, RAB11FIP3, RAB23, RAB25, RABEP1, RABGGTA, RACK1, RAD21L1, RAD50, RALGAPA1, RALGAPB, RAN, RANBP2, RARS1, RBM12B, RBP3, RCVRN, RDH10, RDH11, RDH12, REC114, RECQL, RELCH, RFTN1,
RGCC, RGN, RGPD2, RGPD3, RGPD4, RGPD8, RGS2, RGS5, RHOT2, RHPN2, RLBP1, RNASE7, RNF130, RNF17, RNF20, RNF40, ROCK2, ROM1, RPL10A, RPL13A, RPL18A, RPL4, RPL5, RPL6, RPL7,
RPL7A, RPL8, RPLP0, RPN1, RPRD1B, RPS16, RPS18, RPS19, RPS2, RPS3, RPS3A, RPS5, RPS6KC1, RPS9, RPSA, RRP12, RSF1, RSPH10B, RTCA, RTCB, RTKN, RTL6, RUVBL2, S100A5, SAMHD1,
SAP18, SARM1, SARS1, SATB1, SBF1, SCAI, SCARB2, SCD, SCGB1D1, SCIN, SCLY, SCOC, SCP2D1, SCRG1, SCRN1, SCRN3, SDHA, SEC23B, SEC31A, SEC61G, SELENBP1, SELENOK, SELENOT, SEMA7A, SEPTIN1,
SEPTIN2, SEPTIN4, SEPTIN6, SEPTIN7, SEPTIN8, SERF1A, SERP1, SERPINA3, SERPINC1, SERPINE2, SERPINF1, SERPINH1, SF3B2, SFRP4, SFRP5, SFXN1, SFXN3, SGK1, SH2B3, SHMT1, SIN3A, SIX5, SLC12A1, SLC12A2, SLC12A7,
SLC22A8, SLC25A12, SLC25A3, SLC27A3, SLC27A4, SLC27A6, SLC3A2, SLC4A10, SLC4A7, SLC9A1, SLC9A2, SLC9A4, SLC9B2, SLMAP, SMARCA1, SMARCC1, SMC3, SMCHD1, SMOC2, SMU1, SNN, SNRNP200, SNX22, SNX32, SORBS1,
SORCS2, SORL1, SOX10, SOX9, SP100, SPATA20, SPATA9, SPCS2, SPECC1L, SPINT2, SPTAN1, SPTB, SPTBN1, SPTBN5, SRCAP, SRGN, SRPRB, SRPX, SRRM2, SRSF1, SRSF7, SRSF9, SSR2, SSTR4, ST13,
ST7L, STAMBPL1, STAT3, STAT4, STK31, STRBP, STT3A, STT3B, STUB1, STX1B, STX3, STXBP1, STXBP2, SUSD6, SYAP1, SYMPK, SYNE1, SYNE3, SYNM, SYT1, TAC4, TAGLN, TAGLN2, TBC1D24, TBCA,
TBCD, TCEAL4, TCEAL9, TCIRG1, TDRD15, TERF2IP, TF, TFAM, TGFBR2, THOC1, THOP1, THRAP3, THUMPD1, TIMM44, TIMM8B, TIMP1, TJP1, TJP2, TKFC, TKT, TLN1, TLN2, TMED10, TMEM130, TMEM14A,
TMEM14B, TMEM176A, TMEM240, TMEM95, TMEM98, TMOD2, TMPRSS4, TNNC1, TNR, TOB1, TOP2A, TOP2B, TP53BP1, TPI1, TPP2, TRAK2, TRAP1, TRAPPC10, TRAPPC11, TRAPPC5, TRAPPC9, TRIM25, TRIM28, TRIM3, TRIM36,
TRIM44, TRNT1, TRRAP, TSFM, TSPAN13, TTC23, TTC9B, TTLL12, TTYH2, TUBA1A, TUBA1B, TUBA3C, TUBA3D, TUBA3E, TUBB4B, TUBB8, TUBB8B, TUFM, TWIST1, TWIST2, TXNIP, TXNL1, TXNRD1, TYRP1, U2SURP,
UBA1, UBA2, UBLCP1, UBR5, UFL1, UGGT1, UMPS, UNC50, UPF1, UQCRB, UQCRC1, UQCRFS1, URI1, USF2, USP11, USP13, USP15, UTRN, VAC14, VARS1, VCP, VCPIP1, VDAC1, VIM, VMA12,
VPS13A, VPS13D, VPS18, VPS28, VPS33A, VPS33B, VPS35, VPS45, VPS50, VPS51, VSTM4, VWA5A, VWA8, WASHC5, WDR35, WDR37, WDR44, WDR7, WDR82, WFDC1, WNK3, WNK4, WNT3A, WRNIP1, WSB2,
XAB2, XKR8, XPO4, XRCC6, YWHAB, YWHAE, YWHAG, YWHAH, YWHAQ, YWHAZ, ZBTB18, ZC3H11A, ZCRB1, ZFAND5, ZFHX2, ZFP36, ZFP36L2, ZFYVE19, ZIC1, ZNF581, ZNF638, ZNF706, ZNF786, ZW10, ZZEF1

Gene list: RETINA
